Organism: Homo sapiens
Source: ChEA3 tissue library, colon
Content: genes co-expressed with the factor in samples of this tissue

Co-expressed genes (300):
RP11-513O17.1 KIT CTSLP8 CTSL3P PDE4DIPP1 LGI2 GPR20 ETV1 COL22A1 LY6H RSPO4 MTND3P20 TRAV8-5 NKX3-2 NPR3 EPHA4 SLC18A2 PCDHB17P ADAMTS7P3 ANKS1A ALDH1A2 GLP2R NPY KRTAP22-2 DCHS2
ANO1 BCHE SFRP1 OSR1 VN1R87P TAFA1 DKK2 ADGRD1 USP40 EDN3 PRKCQ TMEM132C DPP10 SGCZ MYH13 CTSL HAND2 AMPD3 RGS7BP ISCA1P3 FXYD6 HLF KANK2 LYRM2 RAMP1
SLC25A15P5 SPOPL NFASC PABPC4L ADGRB3 PRKAR2B SRIP2 TMOD1 CLU CYP3A52P CACNA1H CACNG4 REM1 SMCP PDE1A PCDHB7 ATP8A2 CNTN1 CLEC11A IRAG1 BHMT2 PEG3 IBA57 MYLKP1 ADRA2B
C1QTNF7 SOBP DOK6 AGFG2 PALD1 PLVAP HSPB6 ANGPTL6 IGF2 KCNK3 PTGIS GRIK5 AC006022.4 PDE4C RBPMS DMPK CALY F2RL2 C7 GDNF CPXM2 HTRA3 JPH4 KCNJ12 SMYD1
MGP UGT2A2 GPR52 PROSER1 TMPRSS11E OR2L13 COX7A1 NPTX1 UGT1A12P RP11-747H12.3 GALR2 MARCHF10 GPRASP1 DES DYNC1I1 RNF112 SMTN PSD PPP1R14A ARHGEF25 SCARA3 UGT1A6 CYCSP49 NTN1 UGT2B10
CD81 KCNH2 ARHGAP6 GHR CTSF RP11-352B15.5 MYL9 THSD7B AOC3 FGFR1 PRKG1 DNAJB5 PLA2G5 EBF4 UGT2B4 NTRK2 RP11-60C6.8 FHL1 PCDHB15 MYH11 SPEG TCEAL5 PTH2R CDO1 ITPR1
RP11-468N14.4 TDRP JAM3 CAND2 ECM2 KCNT2 PPP3CB CXCL12 MUPP MAB21L2 UGT1A9 PDZRN3 PRELP ZBTB47 ZNF25 EML1 TAGLN CHRDL1 PDLIM7 KCNQ4 SERPINF1 KLHDC8B PKIG TACR2 PPP1R1A
HSPB7 DEFB124 RBPMS2 KCNIP3 ADGRA2 ITPK1 REEP1 ACTG2 STARD13 PTGER3 COL9A1 HSPB8 ATP1A2 LIMS2 FLNC SEPTIN5 HTRA1 ASB2 TGFB1I1 PDZRN4 MAP9 NISCH PBX3 ARMCX1 DIXDC1
RP11-1267H10.4 PCDHA6 TNFSF12 CHRDL2 RNF150 ROR2 PPP1R12C MYOM1 RP11-500K19.2 CRB3P1 CTA-415G2.2 OR5BM1P NCSTNP1 ANTXR2 RP11-474L11.3 KRABD3 RAB23 RP11-312P21.2 PCDH10 FAM166AP2 NINL PNMA1 RP11-90P16.2 RP11-561G1.3 AP000457.2
RP11-368M16.8 RP11-478L17.1 KRTAP20-4 RP1-37N7.7 RP11-275O4.4 RP11-397K18.1 RP11-510D21.2 RP11-528M18.3 RP5-824H1.1 RPS29P13 RP11-5K16.3 RP3-433G13.1 CTC-258N23.3 GU182354.5 RP11-467L19.6 RP13-526J3.1 RP11-97F8.1 AB019438.66 AC004866.1 AC005042.1 AC005176.1 AC005176.3 AC006133.3 AC006499.9 AC007274.5
AC007322.5 AC008622.1 AC008641.1 AC009121.1 AC010154.2 AC010518.3 AC011380.1 AC012363.1 AC015818.6 AC016734.1 AC018902.1 AC022210.1 AC023274.4 AC026449.1 AC055866.1 AC063956.1 AC063956.2 AC069157.1 AC069499.1 AC073130.2 AC097463.2 AC098784.1 AC104581.1 AC105009.1 AC137675.1
AF196972.10 AL049872.1 AL135842.1 AL138751.1 AL158839.1 AL162426.1 AL356135.1 AP000350.8 AP001888.1 BTG4P1 CDY12P CDY13P CDY15P CDY8P CH17-184J24.2 CH17-184J24.3 CH17-184J24.4 CH17-184J24.5 CH17-220P3.1 CH17-220P3.2 CH17-220P3.3 CH17-223I5.7 CR759815.1 CR847794.1 CT476828.1

Transcription factor: HAND1 (heart and neural crest derivatives expressed 1)
